Organism: Canis lupus familiaris
Source: Gene Ontology annotations
Aspect: biological process
Evidence codes: IBA biological aspect of ancestor; IEA electronic annotation

Genes annotated directly (2):
- RAC2 (Rac family small GTPase 2): involved in, IBA; IEA
- RAC3 (Rac family small GTPase 3): involved in, IBA

Further genes annotated to more specific terms (20):
MOSPD2 IL23A CCL21 CCR7 XG JAM3 DAPK2 CAMK1D A0A8I3S9C7 CCL19 CD99 BST1 LOC119868795 C5AR2 FUT4 TNFAIP6 MCU C5AR1 THBS4 C3AR1

GO term: regulation of neutrophil migration
Any process that modulates the frequency, rate or extent of neutrophil migration.
Identifier: GO:1902622
Parent terms: is a regulation of leukocyte migration
Regulates: regulates neutrophil migration
Child terms with annotated genes: regulation of neutrophil chemotaxis (16); negative regulation of neutrophil migration (2); positive regulation of neutrophil migration (17); regulation of neutrophil extravasation (4)
